Anemia, Sickle Cell
Homo sapiens, DisGeNET, curated associations

UMLS: C0002895
Class: Disease or Syndrome

Associated genes (10):
- HBB (hemoglobin subunit beta): score 0.80; CTD, GENOMICS_ENGLAND, ORPHANET, UNIPROT; 8 papers
- NFE2L2 (NFE2 like bZIP transcription factor 2): score 0.40; CTD; 1 papers
- HP (haptoglobin): score 0.39; CTD; 1 papers
- TNF (tumor necrosis factor): score 0.38; CTD; 1 papers
- VCAM1 (vascular cell adhesion molecule 1): score 0.37; CTD; 1 papers
- CACNA1C (calcium voltage-gated channel subunit alpha1 C): score 0.30; GENOMICS_ENGLAND; 1 papers
- CAD (carbamoyl-phosphate synthetase 2, aspartate transcarbamylase, and dihydroorotase): score 0.30; CTD; 1 papers
- DHODH (dihydroorotate dehydrogenase (quinone)): score 0.30; CTD; 1 papers
- NPPB (natriuretic peptide B): score 0.30; CTD; 1 papers
- UMPS (uridine monophosphate synthetase): score 0.30; CTD; 1 papers
